GO term: dATP catabolic process
Species: Gallus gallus
Database: Gene Ontology annotations
Description: The chemical reactions and pathways resulting in the breakdown of dATP, deoxyadenosine triphosphate (2'-deoxyadenosine 5'-triphosphate).
Identifier: GO:0046061
Synonyms: dATP breakdown; dATP catabolism; dATP degradation
Parent terms: is a purine deoxyribonucleotide catabolic process; is a deoxyribonucleoside triphosphate catabolic process; is a purine deoxyribonucleoside triphosphate catabolic process; is a dATP metabolic process
Aspect: biological process
Evidence codes: ISS sequence or structural similarity

Genes annotated directly (1):
- SAMHD1 (SAM and HD domain containing deoxynucleoside triphosphate triphosphohydrolase 1): involved in, ISS
